# ABC-type glycine betaine transporter activity

Organism: Escherichia coli K-12
Source: Gene Ontology annotations
Aspect: molecular function
Evidence codes: IBA biological aspect of ancestor; IDA direct assay; IEA electronic annotation; RCA reviewed computational analysis

Catalysis of the reaction: ATP + H2O + glycine betaine(out) = ADP + phosphate + glycine betaine(in).

Genes annotated directly (1):
- yehX (glycine betaine ABC transporter ATP binding subunit YehX): enables, IBA; IEA; RCA PMID:14702297

Complexes and other annotated entities (1):
- Glycine/Proline betaine ABC transporter complex: enables, IDA PMID:23249124

Identifier: GO:0031459
Synonyms: ATP-dependent glycine betaine transporter activity; N-trimethylglycine-transporting ATPase activity
Parent terms: is a amino-acid betaine transmembrane transporter activity; is a ABC-type quaternary ammonium compound transporting activity
